Organism: Pseudomonas aeruginosa PAO1
Source: Gene Ontology annotations
Aspect: biological process
Evidence codes: IEA electronic annotation

Genes annotated directly (1):
- PA2543 (hypothetical protein): involved in, IEA

Further genes annotated to more specific terms (159):
PA2373, PA1661, PA1660, pscR, lolA, PA1666, fimT, pscE, PA5568, PA5134, secA, PA1662, PA0692, PA3842, PA4668, pscO, plpD, lasB, PA0095, lipA, PA1699, PA3486, PA3294, tolR, PA0690,
tonB3, PA4857, PA0682, xcpW, PA0073, flhA, xcpR, pilC, PA0093, PA1668, PA0683, rcpA, fliP, lasA, PA1669, xcpZ, PA2542, aprD, rbsC, pscK, PA1658, PA2675, secE, PA4624, bamD,
pscP, fliI, fimU, lipC, PA2674, PA1511, xcpX, vgrG1a, PA3800, tolB, pscD, xcpQ, PA2987, PA0677, xcpT, PA0262, hasE, PA1657, pscJ, secY, PA1665, PA0685, secD, pcrD, lon,
prpL, secF, pscC, phoA, hasD, PA0686, plcN, pscF, secG, PA2988, popN, cbpD, xcpU, PA1700, PA1702, pscB, pcrH, PA0092, PA0678, omlA, pscG, PA1382, PA5090, exbB1, xcpY,
fliQ, PA0099, tatC, PA2463, pilQ, PA1473, stp1, PA2684, PA0689, PA2676, PA0572, PA1664, xcpV, opr86, tatB, PA1667, PA1692, PA1697, exsC, PA0040, PA2986, PA1711, secB, PA1701, aprE,
PA0687, xcpS, typA, PA1659, PA5266, pscI, PA0688, pcrV, PA1663, tig, rsmA, tolQ, PA0680, PA3140, pscH, pscU, PA4540, xqhA, stk1, tatA, PA2633, pscL, exbB2, PA2685, dnaK,
flhB, plcB, PA2045, PA0681, plcH, PA2939, pscQ, xcpP, PA1656

GO term: intracellular protein localization
Any process in which a protein is transported to, or maintained in, a specific location.
Identifier: GO:0008104
Synonyms: cellular protein localisation; cellular protein localization; protein localisation
Parent terms: is a macromolecule localization
Child terms with annotated genes: intracellular protein transport (8); protein transport (152); protein insertion into membrane (7); protein localization to membrane (5)
